# MP_ABNORMAL_HEPATIC_PORTAL_VEIN_MORPHOLOGY

Organism: Mus musculus
Source: MSigDB 2026.2.Mm, Mammalian Phenotype Ontology

any structural anomaly of the wide short vein formed from the confluence of the superior mesenteric, inferior mesenteric and splenic veins, and then divides into the right and left branches which ramify with the liver; the hepatic portal vein carries venous blood from the GI tract, spleen and pancreas to the liver

Members (16):
- 1700067K01Rik (RIKEN cDNA 1700067K01 gene)
- Brd2 (bromodomain containing 2)
- Cfap53 (cilia and flagella associated protein 53)
- Chst11 (carbohydrate sulfotransferase 11)
- Chtop (chromatin target of PRMT1)
- Crim1 (cysteine rich transmembrane BMP regulator 1)
- Dnah11 (dynein, axonemal, heavy chain 11)
- Flvcr2 (feline leukemia virus subgroup C cellular receptor 2)
- Fut8 (fucosyltransferase 8)
- Lefty1 (left right determination factor 1)
- Lefty2 (left-right determination factor 2)
- Pitx2 (paired-like homeodomain transcription factor 2)
- Psph (phosphoserine phosphatase)
- Rpgrip1l (Rpgrip1-like)
- Setd5 (SET domain containing 5)
- Tulp4 (TUB like protein 4)

Exact source: MP:0010668
